# CORVET complex (GO:0033263)

Organism: Homo sapiens
Source: miEAA, GO Annotations indirect mature

microRNAs (154):
hsa-miR-1184, hsa-miR-1208, hsa-miR-122-5p, hsa-miR-1307-3p, hsa-miR-155-5p, hsa-miR-15a-5p, hsa-miR-15b-5p, hsa-miR-16-5p, hsa-miR-181a-5p, hsa-miR-181c-5p, hsa-miR-1827, hsa-miR-18a-5p, hsa-miR-18b-5p, hsa-miR-1908-5p, hsa-miR-1915-3p, hsa-miR-195-5p, hsa-miR-199a-3p, hsa-miR-199b-3p, hsa-miR-214-5p, hsa-miR-217-5p, hsa-miR-218-5p, hsa-miR-219b-3p, hsa-miR-2355-5p, hsa-miR-24-3p, hsa-miR-25-5p,
hsa-miR-2681-3p, hsa-miR-26b-5p, hsa-miR-302f, hsa-miR-30a-5p, hsa-miR-30b-5p, hsa-miR-30c-5p, hsa-miR-30d-5p, hsa-miR-30e-5p, hsa-miR-3129-5p, hsa-miR-3159, hsa-miR-3180, hsa-miR-3180-3p, hsa-miR-3187-3p, hsa-miR-3190-5p, hsa-miR-3194-3p, hsa-miR-3194-5p, hsa-miR-3196, hsa-miR-32-3p, hsa-miR-323a-5p, hsa-miR-324-3p, hsa-miR-331-3p, hsa-miR-335-5p, hsa-miR-361-3p, hsa-miR-3615, hsa-miR-362-5p,
hsa-miR-3675-3p, hsa-miR-3689d, hsa-miR-377-5p, hsa-miR-383-3p, hsa-miR-3907, hsa-miR-3918, hsa-miR-3926, hsa-miR-3934-5p, hsa-miR-3945, hsa-miR-4253, hsa-miR-4266, hsa-miR-4284, hsa-miR-4418, hsa-miR-4428, hsa-miR-4435, hsa-miR-4482-3p, hsa-miR-455-3p, hsa-miR-4659a-3p, hsa-miR-4659b-3p, hsa-miR-4684-5p, hsa-miR-4685-5p, hsa-miR-4695-5p, hsa-miR-4701-5p, hsa-miR-4711-5p, hsa-miR-4722-5p,
hsa-miR-4729, hsa-miR-4735-3p, hsa-miR-4757-5p, hsa-miR-4768-3p, hsa-miR-4779, hsa-miR-4786-5p, hsa-miR-500a-5p, hsa-miR-500b-5p, hsa-miR-508-3p, hsa-miR-509-3-5p, hsa-miR-509-5p, hsa-miR-516a-5p, hsa-miR-5189-3p, hsa-miR-541-3p, hsa-miR-545-5p, hsa-miR-548s, hsa-miR-5691, hsa-miR-5696, hsa-miR-588, hsa-miR-6086, hsa-miR-6125, hsa-miR-6134, hsa-miR-615-3p, hsa-miR-628-3p, hsa-miR-642b-5p,
hsa-miR-6499-3p, hsa-miR-6501-3p, hsa-miR-651-5p, hsa-miR-6514-3p, hsa-miR-6516-5p, hsa-miR-654-5p, hsa-miR-658, hsa-miR-663a, hsa-miR-665, hsa-miR-6728-3p, hsa-miR-6730-5p, hsa-miR-6741-5p, hsa-miR-6744-3p, hsa-miR-6748-5p, hsa-miR-6761-5p, hsa-miR-6764-5p, hsa-miR-6769a-5p, hsa-miR-6769b-5p, hsa-miR-6771-3p, hsa-miR-6787-5p, hsa-miR-6800-3p, hsa-miR-6805-3p, hsa-miR-6807-3p, hsa-miR-6807-5p, hsa-miR-6808-5p,
hsa-miR-6811-3p, hsa-miR-6816-5p, hsa-miR-6817-3p, hsa-miR-6837-5p, hsa-miR-6847-3p, hsa-miR-6849-3p, hsa-miR-6851-5p, hsa-miR-6858-3p, hsa-miR-6862-5p, hsa-miR-6873-3p, hsa-miR-6875-3p, hsa-miR-6880-5p, hsa-miR-6893-5p, hsa-miR-7110-3p, hsa-miR-7112-3p, hsa-miR-7156-3p, hsa-miR-7159-3p, hsa-miR-744-5p, hsa-miR-769-5p, hsa-miR-7847-3p, hsa-miR-7854-3p, hsa-miR-7977, hsa-miR-876-3p, hsa-miR-892c-5p, hsa-miR-9-5p,
hsa-miR-92a-2-5p, hsa-miR-92a-3p, hsa-miR-940, hsa-miR-98-5p
